Organism: Homo sapiens
Source: DisGeNET, all sources
Class: Neoplastic Process

Score below 0.1, mostly text-mined (65):
- TP53 (tumor protein p53)
- ETV6 (ETS variant transcription factor 6)
- NTRK3 (neurotrophic receptor tyrosine kinase 3)
- CTNNB1 (catenin beta 1)
- ERG (ETS transcription factor ERG)
- S100A1 (S100 calcium binding protein A1)
- S100B (S100 calcium binding protein B)
- MSANTD3 (Myb/SANT DNA binding domain containing 3)
- EGFR (epidermal growth factor receptor)
- ERBB2 (erb-b2 receptor tyrosine kinase 2)
- HTN3 (histatin 3)
- PTEN (phosphatase and tensin homolog)
- NKX2-1 (NK2 homeobox 1)
- NR4A3 (nuclear receptor subfamily 4 group A member 3)
- ADK (adenosine kinase)
- APC (APC regulator of Wnt signaling pathway)
- KLK3 (kallikrein related peptidase 3)
- CCND1 (cyclin D1)
- BRAF (B-Raf proto-oncogene, serine/threonine kinase)
- BRCA2 (BRCA2 DNA repair associated)
- CD36 (CD36 molecule (CD36 blood group))
- CDX2 (caudal type homeobox 2)
- CENPF (centromere protein F)
- FAT1 (FAT atypical cadherin 1)
- MTOR (mechanistic target of rapamycin kinase)
- GRP (gastrin releasing peptide)
- HRAS (HRas proto-oncogene, GTPase)
- IL10 (interleukin 10)
- INSM1 (INSM transcriptional repressor 1)
- KRAS (KRas proto-oncogene, GTPase)
- LYZ (lysozyme)
- MKI67 (marker of proliferation Ki-67)
- CD200 (CD200 molecule)
- MUC1 (mucin 1, cell surface associated)
- MYC (MYC proto-oncogene, bHLH transcription factor)
- NOS1 (nitric oxide synthase 1)
- NOS2 (nitric oxide synthase 2)
- NT5E (5'-nucleotidase ecto)
- NTRK1 (neurotrophic receptor tyrosine kinase 1)
- PGR (progesterone receptor)
- SERPINA1 (serpin family A member 1)
- PIK3CA (phosphatidylinositol-4,5-bisphosphate 3-kinase catalytic subunit alpha)
- PLAG1 (PLAG1 zinc finger)
- PROS1 (protein S)
- RET (ret proto-oncogene)
- SOX10 (SRY-box transcription factor 10)
- SPINK1 (serine peptidase inhibitor Kazal type 1)
- STK11 (serine/threonine kinase 11)
- TFE3 (transcription factor binding to IGHM enhancer 3)
- TMPRSS2 (transmembrane serine protease 2)
- TPM3 (tropomyosin 3)
- TSC1 (TSC complex subunit 1)
- VHL (von Hippel-Lindau tumor suppressor)
- BSND (barttin CLCNK type accessory subunit beta)
- CASK (calcium/calmodulin dependent serine protein kinase)
- NPEPPS (aminopeptidase puromycin sensitive)
- RASSF1 (Ras association domain family member 1)
- AMACR (alpha-methylacyl-CoA racemase)
- PSAT1 (phosphoserine aminotransferase 1)
- NEUROG3 (neurogenin 3)
- ANO1 (anoctamin 1)
- MIB1 (MIB E3 ubiquitin protein ligase 1)
- MARVELD2 (MARVEL domain containing 2)
- BHLHA15 (basic helix-loop-helix family member a15)
- APELA (apelin receptor early endogenous ligand)

Disease: Acinar Cell Carcinoma
UMLS: C0206685
